MRPS23
Homo sapiens, Harmonizome dataset Pathway Commons Protein-Protein Interactions

mitochondrial ribosomal protein S23. Mammalian mitochondrial ribosomal proteins are encoded by nuclear genes and help in protein synthesis within the mitochondrion. Mitochondrial ribosomes (mitoribosomes) consist of a small 28S subunit and a large 39S subunit. They have an estimated 75% protein to rRNA composition compared to prokaryotic ribosomes, where this ratio is reversed. Another difference between mammalian mitoribosomes and prokaryotic ribosomes is that the latter contain a 5S rRNA. Among different species, the proteins comprising the mitoribosome differ greatly in sequence, and sometimes in biochemical properties, which prevents easy recognition by sequence homology. This gene encodes a 28S subunit protein. A pseudogene corresponding to this gene is found on chromosome 7p. [provided by RefSeq, Jul 2008] (NCBI Entrez Gene Database, 51649)

Link: http://www.ncbi.nlm.nih.gov/gene/51649
Set type: interacting protein
Association: protein-protein associations from low-throughput or high-throughput protein-protein interaction data
Measurement: association by data aggregation

Genes (1430):
A1CF, AARS1, AARS2, AASS, ABCB7, ABCE1, ABCF1, ACACA, ACAD9, ACADVL, ACAT1, ACLY, ACO2, ACOT13, ACOT9, ACP1, ACSM3, ACTBL2, ACTC1, ACTN4, ACTR2, ACTR3, ADAMTSL4, ADD3, AFDN,
AFG3L2, AGFG1, AGK, AGO1, AGO3, AHNAK, AIFM1, AIMP1, AIMP2, AK2, AKAP1, AKAP8, AKR1C1, AKR7A2, ALDH18A1, ALDH1B1, ALDH1L2, ALDH2, ALDOA, ALKBH2, ALKBH5, ALYREF, ANKHD1, ANKRD17, ANP32A,
ANP32B, ANXA1, ANXA2, AP1M2, AP2A1, AP2A2, AP2B1, AP2M1, AP2S1, API5, APOBEC3C, APOE, APRT, APTX, ARAP1, ARCN1, ARF1, ARF5, ARF6, ARHGEF1, ARID3A, ARID3B, ARL2, ARNT, ARPC3,
ARPC4, ASF1A, ASNS, ASPH, ATAD3A, ATAD3B, ATF2, ATG12, ATIC, ATP5F1A, ATP5F1B, ATP5F1C, ATP5F1D, ATP5ME, ATP5MG, ATP5PB, ATP5PD, ATP5PO, ATP6V1B2, ATXN2L, AUH, B2M, BAG2, BAG6, BCAS2,
BCLAF1, BLVRB, BMP2K, BMS1, BOLA2, BROX, BUB3, BUD23, BUD31, BYSL, BZW2, C19orf53, C1QBP, CACYBP, CAD, CALD1, CALR, CAMK2G, CAMSAP3, CAND1, CANX, CAP1, CAPN1, CAPNS1, CAPRIN1,
CAPZA1, CAPZB, CAVIN1, CAVIN3, CBL, CBX3, CCAR1, CCDC59, CCDC86, CCDC88C, CCT2, CCT3, CCT4, CCT5, CCT6A, CCT7, CCT8, CD2AP, CDC37, CDC42, CDC5L, CDH1, CDK1, CDKN2AIP, CELF1,
CELF2, CENPV, CEP250, CEP57, CEP76, CFL1, CGGBP1, CHCHD1, CHCHD2, CHCHD3, CHD3, CHD4, CHERP, CHMP2A, CHMP4B, CHTF18, CIRBP, CKAP4, CKAP5, CLIC1, CLIC2, CLIC5, CLNS1A, CLPX, CLTA,
CLTB, CLTC, CMAS, CNBP, CNN2, CNOT1, CNP, COA5, COASY, COL17A1, COLGALT1, COMT, COPA, COPB1, COPE, COPS5, COQ8A, CORO1B, CORO1C, COX4I1, CPNE1, CPSF1, CPSF2, CPSF6, CPSF7,
CPT1A, CPT2, CRCP, CRYBG1, CSDE1, CSE1L, CSNK1A1, CSNK1A1L, CSNK2A1, CSNK2A2, CSNK2B, CSTF1, CSTF2, CSTF3, CTCF, CTNND1, CTSD, CTSH, CUL1, CUL3, CYCS, DAB2, DAP3, DARS1, DARS2,
DAZAP1, DBN1, DBR1, DBT, DCAF1, DCUN1D1, DDA1, DDB1, DDB2, DDOST, DDRGK1, DDX1, DDX17, DDX18, DDX21, DDX23, DDX27, DDX28, DDX39B, DDX3X, DDX42, DDX46, DDX47, DDX5, DDX50,
DDX54, DDX55, DDX56, DDX6, DECR1, DECR2, DHCR24, DHX15, DHX16, DHX30, DHX36, DHX57, DHX9, DIAPH1, DIMT1, DIS3, DIS3L2, DKC1, DLD, DNAJA1, DNAJA3, DNAJB1, DNAJB11, DNAJC13, DNAJC7,
DNAJC9, DNM2, DNMT1, DPY30, DRG1, DTYMK, DUS3L, DYNC1H1, DYNLL1, EBNA1BP2, ECH1, ECI1, ECPAS, EDC4, EEF1A1, EEF1A2, EEF1B2, EEF1D, EEF1E1, EEF2, EFTUD2, EGFR, EHHADH, EIF2AK2, EIF2S1,
EIF2S2, EIF2S3, EIF3A, EIF3B, EIF3C, EIF3CL, EIF3D, EIF3E, EIF3F, EIF3G, EIF3H, EIF3I, EIF3K, EIF3L, EIF3M, EIF4A1, EIF4A3, EIF4B, EIF4E, EIF4EBP3, EIF4G1, EIF4G2, EIF4H, EIF5, EIF5B,
EIF6, ELAVL1, EMD, EMG1, ENO1, EPB41, EPB41L1, EPB41L2, EPB41L5, EPN1, EPRS1, EPS15, EPS15L1, ERAL1, ERBB3, ERH, ERI1, ERLIN1, ERLIN2, ESD, ESF1, ESRP2, ESYT1, ESYT2, ETF1,
ETFA, EWSR1, EXOSC1, EXOSC10, EXOSC2, EXOSC4, EXOSC5, EXOSC6, EXOSC7, EXOSC9, FAF1, FAM120A, FAM151B, FAR1, FARP1, FARS2, FARSB, FASN, FASTKD1, FASTKD2, FAU, FBL, FBXL13, FCF1, FDFT1,
FEN1, FERMT3, FGFBP1, FIP1L1, FKBP4, FLAD1, FLNA, FLNB, FLNC, FLOT1, FLOT2, FMR1, FN1, FNTA, FOXK1, FOXK2, FSCN1, FUBP1, FUBP3, FUS, FXR1, G3BP1, G3BP2, G6PD, GADD45GIP1,
GALE, GALK1, GANAB, GAPDH, GAR1, GART, GDF15, GDI2, GEMIN4, GEMIN5, GFAP, GLDC, GLRX3, GLUD1, GMPS, GNAI3, GNB1, GNB1L, GNL2, GNL3, GOLGA7, GP1BB, GPATCH4, GPC4, GRB2,
GRB7, GRPEL1, GRSF1, GRWD1, GSTK1, GSTO1, GSTP1, GTF2B, GTF2I, GTF3C1, GTF3C2, GTF3C3, GTF3C4, GTF3C5, GTPBP10, GTPBP4, GVINP1, H1-0, H1-1, H1-10, H1-2, H1-3, H1-4, H1-5, H2AC1,
H2AJ, H2AZ2, H2BC1, H2BC11, H2BC12L, H2BC13, H2BC15, H2BC21, H3-4, H4C6, HACD3, HADHA, HADHB, HARS2, HBA2, HBE1, HBG1, HBG2, HBZ, HDAC1, HDHD5, HDLBP, HEATR1, HEXIM1, HIP1,
HIP1R, HK1, HK2, HLA-A, HLA-B, HMGA1, HMGA2, HMGB1, HMGB2, HMGB3, HNF1A, HNF4A, HNRNPA0, HNRNPA1, HNRNPA2B1, HNRNPA3, HNRNPAB, HNRNPC, HNRNPD, HNRNPDL, HNRNPF, HNRNPH1, HNRNPH2, HNRNPH3, HNRNPK,
HNRNPL, HNRNPLL, HNRNPM, HNRNPR, HNRNPU, HNRNPUL2, HP1BP3, HPSE, HSD17B10, HSD17B4, HSP90AA1, HSP90AB1, HSPA1B, HSPA5, HSPA6, HSPA8, HSPA9, HSPB1, HSPD1, HSPE1, HSPG2, HTATSF1, IARS1, IDI1, IFI16,
IGF2BP1, IGF2BP2, IGF2BP3, IGF2R, IGHG1, ILF2, ILF3, ILK, IMMT, IMP3, IMPDH2, INPPL1, INTS3, IPO4, IPO5, IPO7, IQGAP1, ISCA1, ISG20L2, IST1, ITCH, ITGA4, ITGA5, ITGAV, ITGB1,
ITSN2, KANK2, KARS1, KCTD12, KDM1A, KHDRBS1, KHSRP, KIDINS220, KIF2C, KIFC1, KLF16, KPNA2, KPNB1, KRR1, KRT1, KRT10, KRT16, KRT18, KRT19, KRT2, KRT31, KRT5, KRT6A, KRT8, KRT9,
LAD1, LAMA5, LARP1, LARP4, LARS1, LASP1, LCP1, LDHA, LDHB, LETM1, LGALS1, LIG3, LIN28B, LIN7C, LLGL2, LMNA, LMNB1, LONP1, LRBA, LRPPRC, LRRC59, LSG1, LSM1, LSM12, LSM14A,
LSM14B, LSM2, LSM3, LSM6, LSM7, LUC7L, LUC7L2, LUC7L3, LYAR, LYPLA1, LYPLA2, LYZ, MACF1, MACROD1, MACROH2A1, MAGT1, MALSU1, MAMDC2, MAP4, MAPRE1, MARCKS, MARK2, MARS1, MASP1, MATR3,
MAZ, MBNL1, MCAT, MCCC2, MCM2, MCM3, MCM4, MCM5, MCM6, MCM7, MCU, MDH2, MDM2, MDN1, ME2, MED1, MEMO1, METTL16, METTL17, MGME1, MGMT, MICU1, MICU2, MIF, MMAB,
MMUT, MOGS, MORF4L2, MOV10, MPG, MPHOSPH10, MPP1, MRM1, MRM3, MRPL1, MRPL10, MRPL11, MRPL12, MRPL13, MRPL14, MRPL15, MRPL16, MRPL17, MRPL18, MRPL19, MRPL2, MRPL20, MRPL21, MRPL22, MRPL24,
MRPL27, MRPL28, MRPL3, MRPL32, MRPL37, MRPL38, MRPL39, MRPL4, MRPL40, MRPL41, MRPL43, MRPL44, MRPL45, MRPL46, MRPL47, MRPL48, MRPL49, MRPL50, MRPL51, MRPL54, MRPL55, MRPL58, MRPL9, MRPS10, MRPS11,
MRPS12, MRPS14, MRPS15, MRPS16, MRPS17, MRPS18A, MRPS18B, MRPS18C, MRPS2, MRPS21, MRPS22, MRPS24, MRPS25, MRPS26, MRPS27, MRPS28, MRPS30, MRPS31, MRPS34, MRPS35, MRPS5, MRPS6, MRPS7, MRPS9, MRRF,
MRTO4, MSH2, MSH3, MSH6, MSI2, MSN, MTDH, MTG1, MTHFD1, MTIF2, MTPAP, MTRES1, MTREX, MYBBP1A, MYH10, MYH9, MYL12A, MYL12B, MYL4, MYL6, MYO18A, NAA15, NAA38, NACA, NAP1L1,
NAPA, NAPG, NARS1, NARS2, NASP, NAT10, NCAPD3, NCBP1, NDUFA13, NDUFA2, NDUFA5, NDUFA9, NDUFAF3, NDUFS1, NDUFS2, NDUFS3, NDUFS8, NDUFV1, NDUFV2, NECAP2, NELFB, NFAT5, NGRN, NHP2, NIPSNAP1,
NME4, NOA1, NOC2L, NOC3L, NOC4L, NOL7, NOM1, NONO, NOP14, NOP16, NOP53, NOP56, NOP58, NOP9, NPM1, NQO1, NQO2, NSUN2, NSUN4, NTPCR, NUCLEOLIN, NUDC, NUDT21, NUFIP2, NUP155,
NUP188, NUP205, NUP210, NUP214, NUP93, NUSAP1, NXF1, OAT, OBSL1, OLA1, OXA1L, P4HB, PA2G4, PABPC1, PABPC4, PABPN1, PAFAH1B2, PAFAH1B3, PAICS, PARN, PARP1, PARP2, PARS2, PATL1, PATZ1,
PCBP1, PCBP2, PCCB, PCM1, PCMT1, PCNA, PDAP1, PDCD10, PDCD5, PDCD6, PDCD6IP, PDHA1, PDHB, PDIA6, PDK3, PDLIM5, PECR, PEG10, PELP1, PES1, PFDN2, PFKL, PFKP, PFN1, PGAM5,
PGGT1B, PGK1, PHB1, PHB2, PHF5A, PHGDH, PHLDA1, PI4KA, PICALM, PIK3CA, PIK3CB, PIK3R1, PIK3R2, PIK3R3, PIN1, PKM, PKP3, PLCD3, PLEC, PLK1, PLOD3, PLRG1, PMPCA, PMPCB, PMVK,
PNKP, PNO1, PNP, PNPLA6, PNPT1, POLB, POLD1, POLD3, POLDIP2, POLDIP3, POLG, POLG2, POLR1A, POLR1C, POLR1D, POLR1G, POLR2A, POLR2B, POLR2C, POLR2D, POLR2E, POLR2H, POLR2I, POLR3A, POLR3B,
POLR3C, POLR3D, POLR3E, POLR3F, POLR3H, POLRMT, POP1, POU2F1, PPA1, PPIA, PPID, PPIG, PPIH, PPIL1, PPIL4, PPP1CA, PPP1CB, PPP1CC, PPP1R10, PPP2CA, PPP2R1A, PPT1, PRDX1, PRDX2, PRDX3,
PRDX4, PRDX5, PRDX6, PRKCB, PRKDC, PRKN, PRMT1, PRMT5, PRORP, PRPF19, PRPF3, PRPF31, PRPF4, PRPF6, PRPF8, PRPS2, PRRC2C, PSIP1, PSMA1, PSMA2, PSMA3, PSMA4, PSMA5, PSMA6, PSMA7,
PSMB1, PSMB2, PSMB3, PSMB5, PSMB6, PSMC5, PSMC6, PSMD11, PSMD12, PSMD13, PSMD2, PSMD3, PSMD9, PSME3, PSMG1, PSMG2, PSPC1, PTBP1, PTBP3, PTCD1, PTCD3, PTGES3, PTPN11, PTPN23, PTRH1,
PUF60, PUM1, PUM3, PUS1, PUSL1, PYCR1, PYCR2, QARS, QKI, RAB10, RAB11B, RAB35, RAB5C, RAB7A, RAC1, RAC2, RACK1, RAE1, RALY, RAMAC, RAN, RANBP1, RANBP2, RAP1B, RAP2B,
RARS1, RARS2, RAVER1, RBBP4, RBFA, RBM10, RBM12, RBM14, RBM15, RBM17, RBM19, RBM26, RBM27, RBM3, RBM39, RBM4, RBM42, RBMX, RCC1, RCC1L, RCC2, RECQL, REPIN1, RFC1, RFC2,
RFC3, RFC4, RFC5, RNASEH1, RNH1, RNMT, RPA1, RPA2, RPA3, RPL10, RPL10A, RPL11, RPL12, RPL13, RPL13A, RPL14, RPL15, RPL17, RPL18, RPL18A, RPL19, RPL21, RPL22, RPL23, RPL23A,
RPL24, RPL26, RPL26L1, RPL27, RPL27A, RPL28, RPL29, RPL3, RPL30, RPL31, RPL32, RPL35, RPL35A, RPL36, RPL36A, RPL38, RPL4, RPL5, RPL6, RPL7, RPL7A, RPL8, RPLP0, RPLP2, RPN1,
RPP38, RPS10, RPS11, RPS12, RPS13, RPS14, RPS15, RPS15A, RPS16, RPS17, RPS18, RPS19, RPS19BP1, RPS2, RPS20, RPS21, RPS23, RPS24, RPS25, RPS26, RPS27, RPS27L, RPS28, RPS29, RPS3,
RPS3A, RPS4X, RPS4Y1, RPS4Y2, RPS5, RPS6, RPS7, RPS8, RPS9, RPSA, RPUSD2, RPUSD3, RPUSD4, RRP12, RSL1D1, RSU1, RTCA, RTCB, RTRAF, RUVBL2, S100A10, S100A7, S100A8, SAFB2, SAR1A,
SAR1B, SARS1, SARS2, SART1, SART3, SCAP, SCRIB, SDAD1, SDCBP, SDHA, SDHB, SEC22B, SEC23B, SEC24C, SEC31A, SEC61B, SEPTIN11, SEPTIN2, SEPTIN7, SEPTIN9, SERBP1, SET, SF1, SF3A1, SF3A2,
SF3A3, SF3B1, SF3B2, SF3B3, SF3B4, SF3B5, SFPQ, SFXN1, SGPL1, SHC1, SHMT2, SIPA1, SKIC3, SKIC8, SLC1A3, SLC25A1, SLC25A10, SLC25A11, SLC25A12, SLC25A13, SLC25A18, SLC25A3, SLC25A4, SLC25A5, SLC25A6,
SLC27A2, SLC2A1, SLC3A2, SLIRP, SLTM, SLX9, SMAD6, SMAP2, SMARCA5, SMARCAL1, SMARCC1, SMCHD1, SMURF1, SMURF2, SNAP23, SNAP29, SND1, SNRNP200, SNRNP70, SNRPA, SNRPA1, SNRPB, SNRPB2, SNRPC, SNRPD1,
SNRPD2, SNRPD3, SNRPE, SNRPF, SNU13, SNX3, SOX15, SOX9, SPATS2L, SPTBN1, SREK1, SRI, SRM, SRP14, SRP9, SRPRB, SRRM2, SRSF1, SRSF10, SRSF11, SRSF2, SRSF3, SRSF4, SRSF5, SRSF6,
SRSF7, SRSF9, SSB, SSBP1, SSR1, SSR4, SSRP1, ST13, STAT5B, STAU1, STIP1, STMN1, STOM, STOML2, STON2, STRAP, STRBP, STX4, STXBP3, SUB1, SUCLA2, SUCLG1, SUCLG2, SUPT4H1, SUPT5H,
SUPV3L1, SYK, SYMPK, SYNCRIP, SYNE1, TAF15, TAGLN2, TALDO1, TARDBP, TARS1, TARS2, TBC1D15, TCEAL1, TCERG1, TCP1, TDRD5, TEFM, TFAM, TFB1M, TFB2M, TFPI, TFRC, TGM2, THAP11, THNSL1,
THOC2, THRAP3, TIA1, TIAL1, TICAM2, TIMM21, TJP1, TK1, TKT, TLN1, TMED1, TMED10, TMED2, TMED7, TMED9, TMEM109, TMEM214, TMLHE, TMPO, TNPO1, TNRC6B, TOE1, TOMM34, TOP1, TOP2A,
TOP3A, TOX4, TP53, TPM3, TPR, TRA2B, TRAP1, TRAPPC3, TRIM11, TRIM25, TRIM28, TRIM29, TRIM56, TRMT10C, TRMT112, TRMT2A, TRMT6, TRMT61A, TRUB2, TSFM, TSLIG2, TSLIG3A, TSLIG3B, TSLIG3C, TSR1,
TTC9C, TTLL12, TUBA1A, TUBA4A, TUBB, TUBB4B, TUBB6, TUBGCP3, TUBGCP4, TUFM, TWNK, TXN, TYMS, U2AF1, U2AF2, U2SURP, UBA52, UBAP2L, UBB, UBC, UBE2L3, UBE2M, UBE2N, UBE2NL, UBE2O,
UBL5, UBR4, UBR5, UCK2, UFL1, UHRF1, UPF1, UQCRC1, UQCRC2, UQCRFS1, USP10, USP11, USP15, USP34, USP39, USP7, USP9X, UTP14A, UTP18, UTP23, UTP3, VAMP8, VAPA, VARS1, VARS2,
VASP, VCAM1, VCL, VCP, VDAC1, VDAC2, VDAC3, VHL, VIM, VPS26A, VPS28, VPS35, VTA1, WDR36, WDR5, WDR77, WWP1, WWP2, XAB2, XPA, XPO1, XPO5, XRCC1, XRCC5, XRCC6,
XRN2, YARS1, YARS2, YBEY, YBX1, YBX3, YES1, YME1L1, YTHDF1, YTHDF2, YTHDF3, YWHAB, YWHAE, YWHAG, YWHAH, YWHAQ, YWHAZ, ZC2HC1A, ZC3H14, ZC3H15, ZC3H4, ZC3HAV1, ZCCHC3, ZCCHC8, ZFP91,
ZNF326, ZNF787, ZRANB2, ZW10, ZYX
